Fetal Development-L2-Liver-Hematopoietic Stem Cells
Homo sapiens, Enrichr library Azimuth 2023

Set type: marker genes of a cell type
Resource: https://azimuth.hubmapconsortium.org/

Genes (9):
- ANGPT1 (angiopoietin 1)
- RUNX1 (RUNX family transcription factor 1)
- GPR141 (G protein-coupled receptor 141)
- RNF220 (ring finger protein 220)
- ARHGAP15 (Rho GTPase activating protein 15)
- RP5-964N17.1
- ALB (albumin)
- IQGAP2 (IQ motif containing GTPase activating protein 2)
- ITGA4 (integrin subunit alpha 4)
